GO term: serotonin-gated monoatomic cation channel activity
Species: Gallus gallus
Database: Gene Ontology annotations
Description: Enables the transmembrane transfer of a cation by a channel that opens when serotonin has been bound by the channel complex or one of its constituent parts.
Identifier: GO:0022850
Synonyms: serotonin-activated cation-selective channel activity; serotonin-gated monoatomic cation-selective channel activity
Parent terms: is a transmitter-gated monoatomic ion channel activity; is a ligand-gated monoatomic cation channel activity; is a serotonin receptor activity
Aspect: molecular function
Evidence codes: IBA biological aspect of ancestor; IEA electronic annotation

Genes annotated directly (1):
- HTR3A (5-hydroxytryptamine receptor 3A): enables, IBA; IEA
